response to ammonium ion
Mus musculus, Gene Ontology annotations

Any process that results in a change in state or activity of a cell or an organism (in terms of movement, secretion, enzyme production, gene expression, etc.) as a result of an ammonium stimulus.

Identifier: GO:0060359
Synonyms: response to ammonia
Parent terms: is a response to nitrogen compound
Child terms with annotated genes: cellular response to ammonium ion (5)
Aspect: biological process
Evidence codes: IEA electronic annotation

Genes annotated directly (1):
- Adss2 (adenylosuccinate synthase 2): involved in, IEA

Further genes annotated to more specific terms (5):
Ass1, Cps1, Kcnq3, Gria1, Slc1a1
